response to gamma radiation
Rattus norvegicus, Gene Ontology annotations

Any process that results in a change in state or activity of a cell or an organism (in terms of movement, secretion, enzyme production, gene expression, etc.) as a result of a gamma radiation stimulus. Gamma radiation is a form of electromagnetic radiation (EMR) or light emission of a specific frequency produced from sub-atomic particle interaction, such as electron-positron annihilation and radioactive decay. Gamma rays are generally characterized as EMR having the highest frequency and energy, and also the shortest wavelength, within the electromagnetic radiation spectrum.

Identifier: GO:0010332
Parent terms: is a response to ionizing radiation
Child terms with annotated genes: cellular response to gamma radiation (53)
Aspect: biological process
Evidence codes: IDA direct assay; IEA electronic annotation; IEP expression pattern; ISO sequence orthology; ISS sequence or structural similarity

Genes annotated directly (31):
- Casp6 (caspase 6): involved in, IEP PMID:10590178
- Cav1 (caveolin 1): involved in, IEP PMID:17993744
- Cbl (Cbl proto-oncogene): involved in, IEP PMID:16301331
- Ccl2 (C-C motif chemokine ligand 2): involved in, IEP PMID:19084914
- Ccl7 (C-C motif chemokine ligand 7): involved in, IEP PMID:20185578
- Ccn2 (cellular communication network factor 2): involved in, IEP PMID:34036875
- Cxcl1 (C-X-C motif chemokine ligand 1): involved in, IEP PMID:20185578
- Cxcl10 (C-X-C motif chemokine ligand 10): involved in, IEP PMID:19084914
- Cxcl2 (C-X-C motif chemokine ligand 2): involved in, IEP PMID:20185578
- Cxcl6 (C-X-C motif chemokine ligand 6): involved in, IEP PMID:20185578
- Cyp11a1 (cytochrome P450, family 11, subfamily a, polypeptide 1): involved in, IEP PMID:18046538
- Dcun1d3 (defective in cullin neddylation 1 domain containing 3): involved in, ISS; ISO
- Entpd1 (ectonucleoside triphosphate diphosphohydrolase 1): involved in, IEP PMID:19169047
- Fancd2 (FA complementation group D2): involved in, ISO
- Gata3 (GATA binding protein 3): involved in, IEP PMID:19084914
- Il1a (interleukin 1 alpha): involved in, IEP PMID:16524844
- Il1b (interleukin 1 beta): involved in, IEP PMID:16524844; IEP PMID:34036875
- Il6 (interleukin 6): involved in, IEP PMID:34036875
- Il6r (interleukin 6 receptor): involved in, IEP PMID:14751512
- Mapt (microtubule-associated protein tau): involved in, IEP PMID:35982824
- Men1 (menin 1): involved in, ISO
- Parp1 (poly (ADP-ribose) polymerase 1): involved in, IEP PMID:14994994
- Polb (DNA polymerase beta): involved in, IEP PMID:12425958
- Polg (DNA polymerase gamma, catalytic subunit): involved in, IEP PMID:12425958
- Prkaa1 (protein kinase AMP-activated catalytic subunit alpha 1): involved in, ISS; IEA; ISO
- Ptprc (protein tyrosine phosphatase, receptor type, C): involved in, IDA PMID:17290791
- Smad3 (SMAD family member 3): involved in, IEP PMID:34036875
- Socs3 (suppressor of cytokine signaling 3): involved in, IEP PMID:14751512; IEP PMID:16937495
- Tgfb1 (transforming growth factor, beta 1): involved in, IEP PMID:34036875
- Top1 (DNA topoisomerase I): involved in, IEP PMID:2853856
- Tp53 (tumor protein p53): acts upstream of or within, ISO | involved in, ISO

Genes annotated directly: acts upstream of or within, ISO (15):
Bax Bak1 Xrcc4 Sod2 Lig4 Prkdc Chek2 Bcl2 Ercc6 Xrcc2 Brca2 Gpx1 Apobec1 Tigar Pml

Further genes annotated to more specific terms (51):
- Atm (ATM serine/threonine kinase)
- Atr (ATR checkpoint kinase)
- Bcl2l1 (Bcl2-like 1)
- Cdkn1a (cyclin-dependent kinase inhibitor 1A)
- Cdkn2a (cyclin-dependent kinase inhibitor 2A)
- Cryab (crystallin, alpha B)
- Cyba (cytochrome b-245 alpha chain)
- Ddias (DNA damage-induced apoptosis suppressor)
- Egr1 (early growth response 1)
- Elk1 (ETS transcription factor ELK1)
- Gtf2h5 (general transcription factor IIH subunit 5)
- H2ac1 (H2A clustered histone 1)
- H2ac10 (H2A clustered histone 10)
- H2ac12 (H2A clustered histone 12)
- H2ac18 (H2A clustered histone 18)
- H2ac20 (H2A clustered histone 20)
- H2ac21 (H2A clustered histone 21)
- H2ac23 (H2A clustered histone 23)
- H2ac25 (H2A clustered histone 25)
- H2ac4 (H2A clustered histone 4)
- H2aj (H2A.J histone)
- H2ax (H2A.X variant histone)
- Hist1h2ac (histone cluster 1 H2A family member C)
- Hist1h2af (histone cluster 1 H2A family member F)
- Hist1h2ah (histone cluster 1 H2A family member H)
- Hist1h2ai (histone cluster 1, H2ai)
- hist1h2ail2 (histone cluster 1, H2ai-like2)
- Hist1h2al1 (histone cluster 1 H2A family like 1)
- Hist1h2an (histone cluster 1, H2an)
- Hist2h2aa2 (histone cluster 2 H2A family member A2)
- Hras (HRas proto-oncogene, GTPase)
- Hsf1 (heat shock transcription factor 1)
- Hspa5 (heat shock protein family A (Hsp70) member 5)
- Kdm1a (lysine demethylase 1A)
- LOC100910554 (histone H2A type 1-like)
- Map3k20 (mitogen-activated protein kinase kinase kinase 20)
- Mdm2 (MDM2 proto-oncogene)
- Mir21 (microRNA 21)
- Nox4 (NADPH oxidase 4)
- Rad51 (RAD51 recombinase)
- Rnf4 (ring finger protein 4)
- Rpl13a (ribosomal protein L13A)
- Rpl26 (ribosomal protein L26)
- Tmem109 (transmembrane protein 109)
- Trex1 (three prime repair exonuclease 1)
- Tspyl5 (TSPY-like 5)
- Wrn (WRN RecQ like helicase)
- Xrcc5 (X-ray repair cross complementing 5)
- Xrcc6 (X-ray repair cross complementing 6)
- Yap1 (Yes1 associated transcriptional regulator)
- Zmpste24 (zinc metallopeptidase STE24)
